Organism: Homo sapiens
Source: Harmonizome dataset GeneRIF Biological Term Annotations
Set type: biological term
Association: gene-biological term associations from literature-supported statements describing functions of genes
Measurement: association by literature curation

Genes (9):
- TGFB1 (transforming growth factor beta 1)
- MIR145 (microRNA 145)
- GOLM1 (golgi membrane protein 1)
- ACE (angiotensin I converting enzyme)
- MIR143 (microRNA 143)
- JAG1 (jagged canonical Notch ligand 1)
- HK2 (hexokinase 2)
- RREB1 (ras responsive element binding protein 1)
- KLF2 (KLF transcription factor 2)

Gene set: mir143145
